# YEATS4

Organism: Homo sapiens
Source: Enrichr library BioPlex 2017
Set type: proteins that physically interact with the named protein or belong to its complex
Resource: http://bioplex.hms.harvard.edu/

Genes (41):
ACTBL2, ACTL6B, ACTR6, AGGF1, BRD8, C12orf43, DMAP1, EP400, EPC1, EPC2, FBXO34, FOSL2, FOXR1, FOXR2, FUS, GABPA, H2BC1, ING3, JAZF1, KAT5, LENG1, MBTD1, MEAF6, MORF4L1, MORF4L2,
MRGBP, MYC, MYCL, MYO18A, P4HA3, PPP2R2D, RUVBL1, RUVBL2, SNX16, SRCAP, SUGP1, TPH1, TRRAP, VPS72, WEE1, ZNHIT1
